Set: PMC6316730 F4
Species: Homo sapiens
Database: Enrichr library PFOCR Pathways 2023
Study: PMC6316730
Set type: genes read from a pathway figure of a published paper
Resource: https://pfocr.wikipathways.org/

Genes (16):
- BUB3 (BUB3 mitotic checkpoint protein)
- CDC20 (cell division cycle 20)
- CDC25A (cell division cycle 25A)
- CDC6 (cell division cycle 6)
- CDK2 (cyclin dependent kinase 2)
- CDK7 (cyclin dependent kinase 7)
- DBF4 (DBF4-CDC7 kinase regulatory subunit)
- E2F1 (E2F transcription factor 1)
- E2F4 (E2F transcription factor 4)
- MDM2 (MDM2 proto-oncogene)
- PCNA (proliferating cell nuclear antigen)
- RAD21 (RAD21 cohesin complex component)
- SKP2 (S-phase kinase associated protein 2)
- SMAD2 (SMAD family member 2)
- SMAD3 (SMAD family member 3)
- SMAD4 (SMAD family member 4)
